# microtia

Organism: Homo sapiens
Source: Harmonizome dataset HPO Gene-Disease Associations
Set type: phenotype
Association: gene-phenotype associations by mapping disease genes to disease phenotypes
Measurement: association by data aggregation

Underdevelopment of the external ear. (Human Phenotype Ontology, HP_0008551)

Genes (42):
- ABHD5 (abhydrolase domain containing 5, lysophosphatidic acid acyltransferase)
- AMER1 (APC membrane recruitment protein 1)
- ATRX (ATRX chromatin remodeler)
- B3GAT3 (beta-1,3-glucuronyltransferase 3)
- B3GLCT (beta 3-glucosyltransferase)
- CDC6 (cell division cycle 6)
- CDT1 (chromatin licensing and DNA replication factor 1)
- CHD7 (chromodomain helicase DNA binding protein 7)
- CHST3 (carbohydrate sulfotransferase 3)
- CRPPA (CDP-L-ribitol pyrophosphorylase A)
- DCHS1 (dachsous cadherin-related 1)
- EFTUD2 (elongation factor Tu GTP binding domain containing 2)
- EYA1 (EYA transcriptional coactivator and phosphatase 1)
- FAT4 (FAT atypical cadherin 4)
- FGF3 (fibroblast growth factor 3)
- FGFR2 (fibroblast growth factor receptor 2)
- GATA1 (GATA binding protein 1)
- GBA1 (glucosylceramidase beta 1)
- GLI3 (GLI family zinc finger 3)
- HOXA2 (homeobox A2)
- KCTD1 (potassium channel tetramerization domain containing 1)
- LMBRD1 (LMBR1 domain containing 1)
- MBD5 (methyl-CpG binding domain protein 5)
- MED12 (mediator complex subunit 12)
- NIN (ninein)
- ORC1 (origin recognition complex subunit 1)
- ORC4 (origin recognition complex subunit 4)
- ORC6 (origin recognition complex subunit 6)
- PCNT (pericentrin)
- PLEC (plectin)
- POC1A (POC1 centriolar protein A)
- POMT1 (protein O-mannosyltransferase 1)
- RBM10 (RNA binding motif protein 10)
- RNU4ATAC (RNA, U4atac small nuclear)
- SALL1 (spalt like transcription factor 1)
- SEMA3E (semaphorin 3E)
- SKIC3 (SKI3 subunit of superkiller complex)
- SMAD4 (SMAD family member 4)
- TBX15 (T-box transcription factor 15)
- TFAP2A (transcription factor AP-2 alpha)
- TP63 (tumor protein p63)
- TWIST1 (twist family bHLH transcription factor 1)

Link: http://compbio.charite.de/hpoweb/showterm?id=HP:0008551
